GFM2 (Homo sapiens): relations recorded in curated interaction databases

GFM2 interacts with ACAD8 (BioGRID) [PMID 35831314]; ACOT1 (BioGRID) [PMID 32877691]; ACOT2 (BioGRID) [PMID 32877691]; AFG3L2 (BioGRID) [PMID 32877691]; ALAS1 (BioGRID) [PMID 32877691]; ARHGAP24 (BioGRID) [PMID 36168627]; ATP5F1B (BioGRID) [PMID 32877691]; ATP5F1D (BioGRID) [PMID 32877691]; ATP5MF-PTCD1 (BioGRID) [PMID 32877691]; ATP5MGL (BioGRID) [PMID 33961781]; ATP5PB (BioGRID) [PMID 32877691]; ATP5PD (BioGRID) [PMID 32877691]; ATP5PF (BioGRID) [PMID 32877691]; ATP5PO (BioGRID) [PMID 32877691]; ATPAF1 (BioGRID) [PMID 32877691]; BAG1 (BioGRID) [PMID 35831314]; BANP (IntAct/BioGRID) [PMID 25416956]; BCL2L12 (BioGRID) [PMID 33961781]; BCS1L (BioGRID) [PMID 32877691]; BEX4 (BioGRID) [PMID 33961781]; BPNT1 (IntAct/BioGRID) [PMID 28514442, 33961781]; CALM1 (BioGRID) [PMID 33961781]; CALM2 (BioGRID) [PMID 33961781]; CALM3 (BioGRID) [PMID 33961781]; CDK7 (BioGRID) [PMID 36042349].
GFM2 interacts with COQ5 (BioGRID) [PMID 32877691]; CZIB (BioGRID) [PMID 35831314]; DAP3 (BioGRID) [PMID 32877691]; DBT (BioGRID) [PMID 32877691]; DHX30 (BioGRID) [PMID 32877691]; DLST (BioGRID) [PMID 32877691]; ECHS1 (BioGRID) [PMID 32877691]; ELAC2 (BioGRID) [PMID 32877691]; ERAL1 (BioGRID) [PMID 32877691]; ETFA (BioGRID) [PMID 32877691]; ETFB (BioGRID) [PMID 32877691]; FAHD1 (BioGRID) [PMID 33961781]; FAM107A (BioGRID) [PMID 28604741]; FASTKD2 (BioGRID) [PMID 32877691]; FHIP2B (IntAct) [PMID 34882091]; GADD45GIP1 (BioGRID) [PMID 32877691]; GLS (BioGRID) [PMID 32877691]; GLUD1 (BioGRID) [PMID 32877691]; GRSF1 (BioGRID) [PMID 32877691]; GTPBP10 (BioGRID) [PMID 32877691]; HINT2 (BioGRID) [PMID 32877691]; HSCB (IntAct) [PMID 24606901]; IARS2 (BioGRID) [PMID 32877691]; IBA57 (BioGRID) [PMID 32877691]; IFI35 (BioGRID) [PMID 35831314].
GFM2 interacts with JUN (IntAct) [PMID 25609649]; KGD4 (BioGRID) [PMID 32877691]; LAMTOR5 (BioGRID) [PMID 33961781]; LARS2 (BioGRID) [PMID 32877691]; LCN8 (BioGRID) [PMID 33961781]; LETM1 (BioGRID) [PMID 32877691]; LRPPRC (BioGRID) [PMID 32877691]; MALSU1 (BioGRID) [PMID 33961781]; MMAB (BioGRID) [PMID 32877691]; MRPL10 (BioGRID) [PMID 32877691]; MRPL12 (IntAct/BioGRID) [PMID 28514442, 32877691, 33961781]; MRPL13 (BioGRID) [PMID 32877691]; MRPL15 (BioGRID) [PMID 32877691]; MRPL17 (BioGRID) [PMID 32877691]; MRPL19 (BioGRID) [PMID 32877691]; MRPL2 (BioGRID) [PMID 26344197]; MRPL20 (BioGRID) [PMID 32877691]; MRPL21 (BioGRID) [PMID 32877691]; MRPL24 (BioGRID) [PMID 32877691]; MRPL28 (BioGRID) [PMID 32877691]; MRPL37 (BioGRID) [PMID 32877691]; MRPL39 (BioGRID) [PMID 32877691]; MRPL4 (BioGRID) [PMID 32877691]; MRPL41 (BioGRID) [PMID 32877691]; MRPL42 (BioGRID) [PMID 32877691].
GFM2 interacts with MRPL43 (BioGRID) [PMID 32877691]; MRPL44 (BioGRID) [PMID 32877691]; MRPL45 (BioGRID) [PMID 32877691]; MRPL46 (BioGRID) [PMID 32877691]; MRPL47 (BioGRID) [PMID 32877691]; MRPL49 (BioGRID) [PMID 32877691]; MRPL50 (BioGRID) [PMID 32877691]; MRPL52 (BioGRID) [PMID 32877691]; MRPL53 (BioGRID) [PMID 32877691]; MRPL9 (BioGRID) [PMID 32877691]; MRPS10 (BioGRID) [PMID 32877691]; MRPS14 (BioGRID) [PMID 32877691]; MRPS16 (BioGRID) [PMID 32877691]; MRPS17 (BioGRID) [PMID 32877691]; MRPS18B (BioGRID) [PMID 32877691]; MRPS2 (BioGRID) [PMID 32877691]; MRPS22 (BioGRID) [PMID 32877691]; MRPS23 (BioGRID) [PMID 32877691]; MRPS24 (BioGRID) [PMID 32877691]; MRPS25 (BioGRID) [PMID 32877691]; MRPS26 (BioGRID) [PMID 32877691]; MRPS27 (BioGRID) [PMID 32877691]; MRPS28 (BioGRID) [PMID 32877691]; MRPS30 (BioGRID) [PMID 32877691]; MRPS31 (BioGRID) [PMID 32877691].
GFM2 interacts with MRPS33 (BioGRID) [PMID 32877691]; MRPS34 (BioGRID) [PMID 32877691]; MRPS35 (BioGRID) [PMID 32877691]; MRPS5 (BioGRID) [PMID 32877691]; MRPS6 (BioGRID) [PMID 32877691]; MRPS7 (BioGRID) [PMID 32877691]; MRPS9 (BioGRID) [PMID 32877691]; MTERF3 (BioGRID) [PMID 32877691]; MTNAP1 (BioGRID) [PMID 32877691]; NDUFA12 (BioGRID) [PMID 32877691]; NDUFA2 (BioGRID) [PMID 32877691]; NDUFA5 (BioGRID) [PMID 32877691]; NDUFA6 (BioGRID) [PMID 32877691]; NDUFA7 (BioGRID) [PMID 32877691]; NDUFA9 (BioGRID) [PMID 32877691]; NDUFAF2 (BioGRID) [PMID 32877691]; NDUFAF4 (BioGRID) [PMID 32877691]; NDUFS1 (BioGRID) [PMID 32877691]; NDUFS2 (BioGRID) [PMID 32877691]; NDUFS3 (BioGRID) [PMID 32877691]; NDUFS4 (BioGRID) [PMID 32877691]; NDUFS6 (BioGRID) [PMID 32877691]; NDUFS7 (IntAct/BioGRID) [PMID 28514442, 32877691, 33961781]; NDUFS8 (BioGRID) [PMID 32877691]; NDUFV1 (BioGRID) [PMID 32877691].
GFM2 interacts with NDUFV2 (BioGRID) [PMID 32877691]; NDUFV3 (BioGRID) [PMID 32877691]; NFS1 (BioGRID) [PMID 32877691]; NME4 (BioGRID) [PMID 32877691]; NMI (BioGRID) [PMID 35831314]; NPTN (BioGRID) [PMID 33961781]; NT5C3A (IntAct/BioGRID) [PMID 30833792]; OGDH (BioGRID) [PMID 32877691]; OXA1L (BioGRID) [PMID 32877691]; PDHA1 (BioGRID) [PMID 32877691, 34079125]; PDK3 (BioGRID) [PMID 32877691]; PDPR (BioGRID) [PMID 32877691]; PLD6 (BioGRID) [PMID 35007762]; PLEKHA4 (BioGRID) [PMID 31091453]; PNPT1 (BioGRID) [PMID 32877691]; POLDIP2 (BioGRID) [PMID 32877691]; POLG (BioGRID) [PMID 32877691]; PPIF (BioGRID) [PMID 32877691]; PRKN (BioGRID) [PMID 35509820]; PSG8 (IntAct/BioGRID) [PMID 28514442, 33961781]; PTCD1 (BioGRID) [PMID 33961781]; PTCD3 (BioGRID) [PMID 32877691]; PYCR1 (BioGRID) [PMID 32877691]; PYCR2 (BioGRID) [PMID 32877691]; RARS2 (IntAct/BioGRID) [PMID 26186194, 28514442].
GFM2 interacts with RBMX (BioGRID) [PMID 32877691]; RPL17 (BioGRID) [PMID 26344197]; RPS5 (BioGRID) [PMID 26344197]; SHMT2 (BioGRID) [PMID 32877691]; SLC30A9 (BioGRID) [PMID 32877691]; SLIRP (BioGRID) [PMID 32877691]; SLX4 (IntAct) [PMID 19596235]; SMAD2 (IntAct) [PMID 20195357]; SQSTM1 (BioGRID) [PMID 26043024]; SRSF9 (BioGRID) [PMID 32877691]; SSX2IP (BioGRID) [PMID 32877691]; STOML2 (BioGRID) [PMID 32877691]; TACO1 (BioGRID) [PMID 32877691]; TIMM44 (BioGRID) [PMID 32877691]; TNFRSF10A (IntAct/BioGRID) [PMID 30833792]; TP53 (BioGRID) [PMID 31152661]; TRA2A (BioGRID) [PMID 32877691]; TRA2B (BioGRID) [PMID 32877691]; TRIM27 (IntAct/BioGRID) [PMID 25416956]; TRIM41 (IntAct/BioGRID) [PMID 28514442]; TRIM67 (BioGRID) [PMID 36215168]; TRIM9 (IntAct/BioGRID) [PMID 25416956]; TRMT10C (BioGRID) [PMID 32877691]; TUFM (IntAct/BioGRID) [PMID 28514442, 33961781]; TWNK (BioGRID) [PMID 32877691].
GFM2 interacts with UQCRFS1 (BioGRID) [PMID 33961781]; VPS52 (IntAct/BioGRID) [PMID 25416956]; VWA8 (BioGRID) [PMID 32877691]; WDR5 (BioGRID) [PMID 33022573]; YARS2 (BioGRID) [PMID 33961781]; YBEY (IntAct/BioGRID) [PMID 28514442, 33961781].